Organism: Homo sapiens
Source: Gene Ontology annotations
Aspect: biological process
Evidence codes: IBA biological aspect of ancestor

Genes annotated directly (1):
- PSMC3IP (PSMC3 interacting protein): involved in, IBA

GO term: meiotic strand invasion involved in reciprocal meiotic recombination
The cell cycle process in which double strand breaks are formed and repaired through a double Holliday junction intermediate resulting in meiotic recombination. Meiotic recombination is the cell cycle process in which double strand breaks are formed and repaired through a double Holliday junction intermediate.
Identifier: GO:0010774
Parent terms: is a meiotic strand invasion; part of reciprocal meiotic recombination
